Organism: Homo sapiens
Source: DGIdb

Targets (5):
- FLT3 (fms related receptor tyrosine kinase 3): JAX-CKB
- MYCN (MYCN proto-oncogene, bHLH transcription factor): CIViC
- PTCH1 (patched 1): CIViC, OncoKB
- SMO (smoothened, frizzled class receptor): inhibitor, other/unknown; CIViC, ChEMBL, GuideToPharmacology, MyCancerGenome, MyCancerGenomeClinicalTrial, TALC, TTD, TdgClinicalTrial
- SUFU (SUFU negative regulator of hedgehog signaling): CIViC

Compound: SONIDEGIB
